# AGGGCUG

Organism: Homo sapiens
Source: miEAA, miRBase Seed family mature

microRNAs (1):
- hsa-miR-4446-3p
